GO term: female meiosis chromosome separation
Species: Homo sapiens
Database: Gene Ontology annotations
Description: The process in which paired chromosomes are physically detached from each other during female meiosis.
Identifier: GO:0051309
Synonyms: chromosome separation during female meiosis; female meiosis chromosome resolution
Parent terms: is a female meiosis chromosome segregation; is a meiotic chromosome separation
Aspect: biological process
Evidence codes: IEA electronic annotation

Genes annotated directly (1):
- NCAPH (non-SMC condensin I complex subunit H): involved in, IEA
